Organism: Homo sapiens
Source: Harmonizome dataset CCLE Cell Line Gene Mutation Profiles
Set type: cell line
Association: gene-cell line associations by mutation of gene in cell line
Measurement: gene mutation by hybrid capture sequencing

Genes (121):
- ACACA (acetyl-CoA carboxylase alpha)
- ADAM28 (ADAM metallopeptidase domain 28)
- ADAMTS2 (ADAM metallopeptidase with thrombospondin type 1 motif 2)
- ADGRG4 (adhesion G protein-coupled receptor G4)
- AGAP2 (ArfGAP with GTPase domain, ankyrin repeat and PH domain 2)
- AKAP9 (A-kinase anchoring protein 9)
- ATP11A (ATPase phospholipid transporting 11A)
- ATRX (ATRX chromatin remodeler)
- AURKC (aurora kinase C)
- BCL3 (BCL3 transcription coactivator)
- BCR (BCR activator of RhoGEF and GTPase)
- BRDT (bromodomain testis associated)
- CARD10 (caspase recruitment domain family member 10)
- CDK11B (cyclin dependent kinase 11B)
- CDK18 (cyclin dependent kinase 18)
- CDK4 (cyclin dependent kinase 4)
- CEP43 (centrosomal protein 43)
- CHL1 (cell adhesion molecule L1 like)
- CIITA (class II major histocompatibility complex transactivator)
- CLTCL1 (clathrin heavy chain like 1)
- CNTRL (centriolin)
- COPS5 (COP9 signalosome subunit 5)
- COQ8A (coenzyme Q8A)
- CSF1R (colony stimulating factor 1 receptor)
- DACH1 (dachshund family transcription factor 1)
- EDN1 (endothelin 1)
- EIF4E (eukaryotic translation initiation factor 4E)
- EP300 (EP300 lysine acetyltransferase)
- EPHA5 (EPH receptor A5)
- EPHA6 (EPH receptor A6)
- EPHB4 (EPH receptor B4)
- ERBB3 (erb-b2 receptor tyrosine kinase 3)
- ETV1 (ETS variant transcription factor 1)
- F8 (coagulation factor VIII)
- FANCD2 (FA complementation group D2)
- FAS (Fas cell surface death receptor)
- FBN2 (fibrillin 2)
- FLI1 (Fli-1 proto-oncogene, ETS transcription factor)
- FLT4 (fms related receptor tyrosine kinase 4)
- FMN2 (formin 2)
- FN1 (fibronectin 1)
- FOXP1 (forkhead box P1)
- FUS (FUS DNA/RNA binding protein)
- GH1 (growth hormone 1)
- GRIA3 (glutamate ionotropic receptor AMPA type subunit 3)
- GRIK1 (glutamate ionotropic receptor kainate type subunit 1)
- GRK6 (G protein-coupled receptor kinase 6)
- GUCY2C (guanylate cyclase 2C)
- HERC2 (HECT and RLD domain containing E3 ubiquitin protein ligase 2)
- HIF1A (hypoxia inducible factor 1 subunit alpha)
- HNF1A (HNF1 homeobox A)
- HSF1 (heat shock transcription factor 1)
- ILK (integrin linked kinase)
- ITGA5 (integrin subunit alpha 5)
- ITGB1 (integrin subunit beta 1)
- ITK (IL2 inducible T cell kinase)
- ITPR2 (inositol 1,4,5-trisphosphate receptor type 2)
- JAK2 (Janus kinase 2)
- KALRN (kalirin RhoGEF kinase)
- KAT6B (lysine acetyltransferase 6B)
- KLK7 (kallikrein related peptidase 7)
- KMT2C (lysine methyltransferase 2C)
- LRRK2 (leucine rich repeat kinase 2)
- MAF (MAF bZIP transcription factor)
- MAML3 (mastermind like transcriptional coactivator 3)
- MAP3K1 (mitogen-activated protein kinase kinase kinase 1)
- MAP3K14 (mitogen-activated protein kinase kinase kinase 14)
- MAP3K19 (mitogen-activated protein kinase kinase kinase 19)
- MAST4 (microtubule associated serine/threonine kinase family member 4)
- MCM3AP-AS1 (MCM3AP antisense RNA 1)
- MCM4 (minichromosome maintenance complex component 4)
- MTMR11 (myotubularin related protein 11)
- MTOR (mechanistic target of rapamycin kinase)
- MYH9 (myosin heavy chain 9)
- MYO3A (myosin IIIA)
- MYO3B (myosin IIIB)
- NCAM1 (neural cell adhesion molecule 1)
- NDE1 (nudE neurodevelopment protein 1)
- NEK3 (NIMA related kinase 3)
- NFATC1 (nuclear factor of activated T cells 1)
- NOTCH4 (notch receptor 4)
- NPR1 (natriuretic peptide receptor 1)
- NR1H2 (nuclear receptor subfamily 1 group H member 2)
- PAX3 (paired box 3)
- PDE4DIP (phosphodiesterase 4D interacting protein)
- PIK3C2G (phosphatidylinositol-4-phosphate 3-kinase catalytic subunit type 2 gamma)
- PIK3CD (phosphatidylinositol-4,5-bisphosphate 3-kinase catalytic subunit delta)
- PKHD1 (PKHD1 ciliary IPT domain containing fibrocystin/polyductin)
- PNCK (pregnancy up-regulated nonubiquitous CaM kinase)
- PPP1R3A (protein phosphatase 1 regulatory subunit 3A)
- PRKCB (protein kinase C beta)
- PRKCG (protein kinase C gamma)
- PRKCQ (protein kinase C theta)
- PRKDC (protein kinase, DNA-activated, catalytic subunit)
- PTK7 (protein tyrosine kinase 7 (inactive))
- RAPGEF2 (Rap guanine nucleotide exchange factor 2)
- RBPJ (recombination signal binding protein for immunoglobulin kappa J region)
- RECQL4 (RecQ like helicase 4)
- ROCK1 (Rho associated coiled-coil containing protein kinase 1)
- RPS6 (ribosomal protein S6)
- RPS6KA5 (ribosomal protein S6 kinase A5)
- RPS6KL1 (ribosomal protein S6 kinase like 1)
- RUNX1T1 (RUNX1 partner transcriptional co-repressor 1)
- SMAD7 (SMAD family member 7)
- STAT6 (signal transducer and activator of transcription 6)
- TGFB2 (transforming growth factor beta 2)
- TGFB3 (transforming growth factor beta 3)
- TNFAIP3 (TNF alpha induced protein 3)
- TNFRSF11B (TNF receptor superfamily member 11b)
- TOP2A (DNA topoisomerase II alpha)
- TOX (thymocyte selection associated high mobility group box)
- TRIM36 (tripartite motif containing 36)
- TRIO (trio Rho guanine nucleotide exchange factor)
- TRPS1 (transcriptional repressor GATA binding 1)
- TRRAP (transformation/transcription domain associated protein)
- TYRO3 (TYRO3 protein tyrosine kinase)
- UNC79 (unc-79 subunit of NALCN channel complex)
- VEGFA (vascular endothelial growth factor A)
- VEGFC (vascular endothelial growth factor C)
- VPS13B (vacuolar protein sorting 13 homolog B)
- ZNF217 (zinc finger protein 217)

Set: L1236
cell line derived from haematopoietic_and_lymphoid_tissue (Cancer Cell Line Encyclopedia)
